Organism: Caenorhabditis elegans
Source: WormEnrichr library GO Cellular Component GeneRIF
Set type: genes linked to the term through PubMed papers that mention both

Genes (39):
aff-1, ast-1, bam-2, cdk-1, dlk-1, dma-1, dpy-18, eff-1, fntb-1, hgrs-1, ire-1, kpc-1, lin-10, lov-1, mec-10, mks-3, mnr-1, nid-1, nphp-1, nphp-4, par-4, pkd-2, ppk-1, rab-10, rab-28,
rab-6.2, sam-4, sax-7, spd-2, spon-1, stam-1, syg-1, unc-104, unc-116, unc-16, unc-40, unc-5, unc-52, unc-6

Gene set: dendrite membrane (GO:0032590)
